Organism: Canis lupus familiaris
Source: Gene Ontology annotations
Aspect: biological process
Evidence codes: IEA electronic annotation

Genes annotated directly (1):
- CXCL8 (C-X-C motif chemokine ligand 8): involved in, IEA

Further genes annotated to more specific terms (5):
AICDA APOBEC3Z1 APOBEC3Z3 INPP5K TOP2B

GO term: regulation of single stranded viral RNA replication via double stranded DNA intermediate
Any process that modulates the frequency, rate or extent of single stranded viral RNA replication via double stranded DNA intermediate.
Identifier: GO:0045091
Synonyms: regulation of retroviral genome replication
Parent terms: is a regulation of viral genome replication; is a regulation of RNA biosynthetic process
Regulates: regulates single stranded viral RNA replication via double stranded DNA intermediate
Child terms with annotated genes: negative regulation of single stranded viral RNA replication via double stranded DNA intermediate (4); positive regulation of single stranded viral RNA replication via double stranded DNA intermediate (1)
